PMC7825621 F2
Homo sapiens, Enrichr library PFOCR Pathways 2023

Study: PMC7825621
Set type: genes read from a pathway figure of a published paper
Resource: https://pfocr.wikipathways.org/

Genes (18):
- ITGAL (integrin subunit alpha L)
- E2F1 (E2F transcription factor 1)
- CCND2 (cyclin D2)
- CEBPE (CCAAT enhancer binding protein epsilon)
- PCNA (proliferating cell nuclear antigen)
- RBBP7 (RB binding protein 7, chromatin remodeling factor)
- CCND3 (cyclin D3)
- RTN4 (reticulon 4)
- MYB (MYB proto-oncogene, transcription factor)
- SMAD2 (SMAD family member 2)
- RBBP4 (RB binding protein 4, chromatin remodeling factor)
- KDM6B (lysine demethylase 6B)
- SUZ12 (SUZ12 polycomb repressive complex 2 subunit)
- IL3 (interleukin 3)
- EZH2 (enhancer of zeste 2 polycomb repressive complex 2 subunit)
- CDKN2B (cyclin dependent kinase inhibitor 2B)
- EED (embryonic ectoderm development)
- CELF1 (CUGBP Elav-like family member 1)
